Organism: Mus musculus
Source: ChIP-Atlas target genes
Method: ChIP-seq peaks within 1 kb of the transcription start site, averaged over public experiments; at most 1,000 genes are listed

Genes ranked by mean peak score (986):
Eapp Fyco1 Gtf3c6 Usp5 Cdca3 Rdm1 Tex14 Poldip3 Mmachc Ccdc163 Unk Nudt13 Usp31 Tti2 9430015G10Rik Clpb Prcc Alyref2 Banp Chmp4b Gtpbp2 Ap2m1 Ncln Cdc34 Phf12
Zscan22 Tmem94 Nedd8 Gmpr2 Btrc Ap2s1 Txnip Ddx23 Phb1 Tubd1 Rps6kb1 Calcoco1 Sprtn Grcc10 Exoc8 Nudcd1 Eny2 St3gal2 Ifrd2 Tmem43 Chchd4 Ints9 Hmbox1 Erdr1x Vcpip1
Tsnaxip1 Ranbp10 Bod1 Zfyve1 Ndufb5 Mrpl47 Tmem115 Calr3 1700030K09Rik Gsk3a Gspt1 Rab1a Invs Erp44 Max Arrdc4 Dffa Pnkd Aamp Katnb1 Tmtc3 Cep290 Ctdp1 Pafah2 Psma2
Mrpl32 Mapkapk5 Xab2 Pet100 Snw1 Pprc1 Slmap Atp5po Timm21 Fbxo15 Fam193a Mpp7 Capn15 Ppp1r12b Cdk5rap2 Rabac1 Ptprf Zcwpw2 Azi2 Cnot1 Nbr1 Brca1 Sys1 Sharpin Maf1
Sphk2 Rpl18 Ndc1 Zmat5 Uqcr10 Mvb12a Gatb Rps5 Phf23 Rpgrip1l Fto Nop14 Grk4 Asmt Dync1i2 Clec16a Cpap Wapl Morf4l1 Abcf2 Ing3 Sspn Sirt2 Nfkbib Nutf2
Chmp7 Usp48 Iws1 Cc2d1a Brme1 Smim11 Nprl2 Cyb561d2 Josd2 Sympk Kbtbd7 Foxa3 Fbxw11 Wnk1 Dcps Unc50 Coa5 Fbxo46 Rcan1 Ciao3 Scaf1 Timm13 Prorp Zfp189 Zbtb17
Mrpl50 Zfyve19 Dnajc17 Gfus Ubqln4 Lamtor2 N4bp2l2 Ctu1 Slc35b4 Anapc10 Abce1 Fam168a Rpp30 Thrap3 Snx17 Eif2b4 Vps50 Cwc22 Desi2 Tfpt Prpf31 Fastkd1 Tpr Odr4 Gpank1
Dazap1 Csnk2b Tcte3 Dynlt2a2 Dynlt2a3 Ermard Ubr4 Fem1a Ccdc90b Vrk1 Gtf2h3 Eif2b1 Vipas39 Stau1 Gtf2h4 Ahsa1 Rab18 Eif4e Kat7 Phf13 Pa2g4 Zfp317 Cops8 Mrpl34 Cox7c
Wdr46 Pfdn6 Wbp2 Crebl2 Tmem127 Eif2s2 Ciao1 Sdf4 Scrib B3galt6 Tle6 Stk25 Clp1 Ing4 Pnpla6 Zfp729a Haus6 Sdccag8 Cep170 Cdc45 M6pr Ralgapb Bicd2 Rad21 BC003965
Krr1 Ccdc124 Ppme1 C2cd3 Mfn2 Snx16 Tufm Zfp94 Zfp689 Spsb3 Nubp2 Txnl4b Dhx38 Hsph1 Mrpl11 Rad51ap1 Ferry3 Tyw2 Cdca8 Airim Nmt1 Rab29 Dars2 Cfdp1 1700008O03Rik
Upf1 Ermardl1 Cant1 Sugp1 Mau2 Nfxl1 Slc39a9 Erh Tmf1 Tmem11 Rab1b Akirin2 Zfp46 Tbx6 Preb Aak1 Zdhhc14 Rpia Clcn7 Ttc13 Arv1 Skic3 Tmem258 Fen1 Arsk
Rbm14 Pemt Gm21992 Rmnd1 Dcph1 Xrra1 Spcs2 Ccp110 Ssu72 Etfdh 4930579G24Rik Tomm7 Zfp369 Rangap1 Wipi2 Bub1b Vti1b Tmem131 Cdk5 Upp1 Ormdl3 Iftap Pcm1 Nip7 Med27
Cog8 Rif1 Mars1 Kif2c Rps12 Zfp738 Cherp Nup133 Tmem129 Tacc3 Snrpc Commd9 Snx27 Ndufv1 Zfp112 Edem3 Snrnp200 1810024B03Rik Nup153 Safb2 Safb Phc1 Srrm2 Zc3h18 Rbl2
Prpf4 Cdc26 Tfeb Ermardl2 Pierce2 Ccpg1 Cdk11b Kmt2b Pik3c3 Wdr12 Carf Cycs Farsa Wdfy2 Zranb3 Snx12 Smarcal1 R3hdm1 Utp15 Mis12 Dffb Derl2 Cep104 Ankra2 Slc39a14
Golga7 Dnajb12 Snrnp70 Plaa Psmb5 Tle4 Khsrp Rpl34-ps1 Rpl34 Wdpcp Slx4ip Mkks Mdh1 Dnaaf10 Pno1 Psmd4 Zfp933 Smug1 Ptpn23 Mcoln1 Dhx8 Tssc4 Klf11 Fam53c Wdr75
Ctf1 Cog2 1110004F10Rik Rpa2 Gps2 Dgat1 Tial1 Zfp513 Naa38 Cyb5d1 Ube2v1 Tmed9 Htra2 Taf9 Rad17 Ak6 Spg7 Lamp1 Rrm1 Cxxc1 Ttc41 Hsp90b1 Whr1 Dxo Pigu
Ift88 Txnl4a Naa12 Xpo5 Wdr45b Polh Dus3l Slc35b1 Thoc3 Ap1g1 Sugp2 Armc6 Inip BC031181 Atg101 Zfp661 Med24 Trmt1l Tpgs1 Swt1 Fdxr Slc9d1 Dcun1d2 Fbxl19 Zbtb40
Ipo13 Thap11 Ggps1 Arid4b Ralbp1 Zmat2 Osbp Gars1 B3galnt2 Ddx49 Cope H3c15 H3c14 H2ac19 H2ac18 Cep128 Rpl18a Tnfaip1 Supv3l1 Srrm1 Ift20 Emsy Rpl9 Nup214 Lias
Trmt10a Trappc6a Thyn1 Sap30bp Recql5 Palb2 Mttp Dctn5 Bloc1s3 Acad8 Polr3a Hbp1 Alkbh5 Timm22 Sel1l Ints4 Zfp91 Lpxn Bbs2 Rps26 Amdhd2 Erlin2 Peak1 Hmg20a Ric8b
Ccdc150 Ppil4 Pole3 4933430I17Rik Kbtbd8 Eif4a3 Rfx1 Atp6v0b Serpini1 Pdcd10 Zfp84 Sec61a1 Qtrt2 Ccdc191 Zzef1 Cyb5d2 Sgf29 Otud4 Man1b1 Ufm1 Ndel1 Mtf2 Pde6d Ncdn Hacd2
Cops7b AU040320 Wdr4 Ccdc22 Psmc5 Ndufa3 Ftsj3 Mrpl24 Ghitm Rpl27 Zfp180 Mzf1 Nup58 Micos13 Nek4 Prmt6 Immt Zbtb21 Ube3c Thap4 Atg4b Uvrag Trap1 Rps27a Clhc1
Xpnpep3 Slc38a12 St13 Nat9 Pdia5 Gtf2f2 Polrmt Zfp444 Thoc1 Thap12 Dus2 Ddx28 Terf2 Cstf1 Aurka Lrwd1 Alkbh4 Ston1 Tbck Os9 Aimp1 Coq9 Ciapin1 Pcnx3 Map3k11
Bfar Ehmt1 Dhdds Pomt1 Lmnb2 Edem2 Cdk19 Tsn Rsbn1 Psmd7 Dnajb6 Crtc1 Ctnnbl1 Rps3 Cbr4 Trappc2b Tmem33 Ssna1 Anapc2 Gtf2e2 Thoc6 Pdcd6ip Opa1 Ndrg3 Hcfc1r1
Pusl1 Acap3 Pan2 Scamp3 Pus3 Ddx25 Srsf1 Neil1 Zc3h11a Zbed6 Map1lc3b Rnf7 Cactin Adipor2 Gabpb2 Hspe1 Hspd1 Sf3b5 Mfsd1 Tonsl Atl3 Dhx30 Dad1 Abhd4 Zfp940
Xrcc1 Prmt7 Mrs2 Pabir1 Zfp729b Med4 Exosc6 Bcl2l12 Iba57 Thap1 Slc35e1 Slc27a4 Nat10 Yju2b Zfp740 Armc1 Zmym6 Pes1 Crbn Zgrf1 Taf1a Smndc1 Scamp4 Ndufa10 Larp7
Cpsf4l Adat3 Zc3h15 Rps20 Akap8 Tyk2 Tarbp2 Prkcsh Gle1 Fcsk Cct4 Odad3 Cbx1 Zfp607b Map3k10 Znfx1 Tubg1 Ssr3 Retreg3 Ddx27 Dda1 Chmp5 Bag1 Acly 2210016L21Rik
Rbm6 Hsf1 Bop1 Lrrc45 Cenpx Rbm18 Rad18 Mrrf Gid4 Fbf1 Eloc Zfp142 Vps72 Ttc1 Slc6a16 Nek1 Bcs1l Bax Tm9sf1 Smpd3 Ppih Dot1l U2af1 Hbs1l Fam149b
Ecd Zfp869 Utp23 Trim23 Trappc13 Shld3 Pank4 Nup205 Gid8 Dido1 Ccdc174 Atp5mc1 Ado Tsc2 Nthl1 Lmtk3 Ca11 Atp6v0d1 Tmem245 Slc38a7 Mrpl12 Klf10 Elac2 Bet1 Abcc5
Ppp1r12c Med6 Poglut2 Phb2 Nadk Emg1 Bivm Tinf2 Secisbp2 Phf7 Mbd3 Dmac1 Clptm1l Bap1 Rnf166 Ctu2 Zyg11a Zdhhc16 Shprh Plekha1 Nek2 Mrpl19 Gmfb Exosc1 Ercc6
Eml6 Cnpy1 Sec23ip Ndufs8 Gpr108 Tfip11 Rdh14 Utp11 Pibf1 Dis3 Cbll1 Bpnt1 Mettl25b Ppp1r37 Kctd2 Isg20l2 Gar1 Cnot4 Atp5pd U2af1l4 Psenen Nup50 Irgq Skic2 Nelfe
Lsm5 Lrrc8a Git2 Atf4 Park7 Cog3 Brk1 Nelfa Cwf19l1 Bbs9 Stk38 Srsf2 Sf3b2 Ptpn11 Mfsd11 Dhx33 Atp5f1d Ubxn4 Pdpr Hgs Arl16 Adat1 Aasdh Tmem208 Sf3a2
Setd3 Rbbp5 Plekhj1 Fbxl9 Ccnk Acbd5 Usf1 Pdcd7 Mettl3 Jtb Eif1ad Banf1 Smg9 Ranbp2 Rab5if Praf2 Ogfod1 Nudt21 Vps37a Nolc1 Mrpl21 Mrpl2 Klc4 Ighmbp2 Cnot7
Mea1 Klhdc3 Abcf3 Tcf25 Lin37 Uqcr11 Thumpd3 Rpl7 Rdh10 Pnn Tpp2 H2bc18 Tecr Srpra Sart1 Foxred1 Cox5b Snx18 Noc4l Espl1 Elavl1 Ddx51 Atg5 Tln1 Serbp1
Creb3 Ttll5 Erg28 Kif15 1110059G10Rik Men1 Etf1 Afg1l Ubap2 Tomt Stam2 Lamtor1 Dapk3 Tnpo3 Mrps11 Mrpl46 Bloc1s5 Tcp1 Pnisr Mrpl18 Chfr Atp6v1c1 Ubac2 Reep3 Rbsn
Ccnt2 Zfp868 Dync2i2 Fbxw7 Faf1 A130010J15Rik Zfp335 Sfswap Lman2 Gm13290 Gm13289 Gm13285 Serp1 Rnf20 Eif2a Ciao2a Abraxas2 Akap19 Psmd10 Ost4 Map2k7 Atp6v1h Atg4a Zc3h10 Rad23a
Clpp Wdr53 Fbxo45 Borcs7 BC048403 Tssk6 Traf7 Tmem250 Prkaca Ndufa13 Kpna3 Garin5a Emc10 Ttc33 Tbccd1 Pabpc1 Naa25 Dnajb11 Ccna2 Brpf1 2300009A05Rik Zfp408 Mars2 Dcaf1 Atp13a2
Trnt1 Rexo1 Med11 Dcaf11 Supt4a Dpm2 Tcea2 Rnaseh2a Ccdc126 Polr1has Polr1h Taok2 Snx3 Smarca5 Prpsap1 Parp2 Zfp446 Trim41 Sdhaf3 Epn1 Spen Ccnt1 Wdr89 Eaf2 Ddx5
Cep95 Suclg1 Spryd3 Rplp2 Vdac3 Wdcp Rttn Cdk10 Hinfp Fdps Coq7 Mtfr1l Zfp128 Trmt2a Ranbp1 Psmc4 Polr3f Mllt1 Eif3d Dzank1 Tmem106b Hesx1 Esrp1 Alkbh8 Zfp712
Zfp12 Tspan4 Polr2l Dimt1 Txndc9 Eif5b H2bc4 H2ac6 Zfp24 Triml2 Prkci Nr5a2 Aftph Cox7a2l Rps19 Nt5c3 Creld2 Alg12 Ndufaf4 Rab5b Eif4b Tsga10 Fdft1 Ahctf1 Tomm20
Srp54c Srp54b Nap1l4 Dedd Cltc Rabl6 Ufsp2 Cfap96 Nrde2 Katnal1 AW549877

Factor: Cxxc5 (CXXC finger 5)
